Gene list: Increased Energy Expenditure MP:0004889
Species: Mus musculus
Database: Enrichr library MGI Mammalian Phenotype Level 4 2024
Set type: genes associated with a phenotype
Resource: http://www.informatics.jax.org/

Genes (67):
Tlr2 Nr2c2 Abcg1 Gpat3 Bcat2 Epm2a Slc38a10 Clstn3 Tmem18 Creb3 Nr1h4 Adipor2 Cidec Htr2c Mark3 Zbtb22 Tafa1 Lclat1 Adipoq Ccdc198 Mir378a Cckbr Otp Akap9 Mark2
Ppp1r3c Acot13 Ccny C1qtnf2 Zfp217 Abhd6 C1ql4 Npy6r Rad18 Prkar2b Npffr2 Irx3 Cers6 Ccdc92 Nsun2 Kcnj11 Ncoa3 Agtr2 Ptpn11 Maf1 Pnrc2 Plin3 Gpsm1 Eprs1 Mboat4
Scn4a Adig Alkal2 Pitx3 Mc4r Igf2bp2 Mfsd2a Ncor1 Fto THUMPD3-AS1 Dnajc30 Dusp1 Adgra1 Acer1 INS Slc13a5 Fmo5
